Organism: Canis lupus familiaris
Source: Gene Ontology annotations
Aspect: molecular function
Evidence codes: IEA electronic annotation

Genes annotated directly (1):
- LACC1 (laccase domain multifunctional purine nucleosidase 1): enables, IEA

GO term: guanosine phosphorylase activity
Catalysis of the reaction: guanosine + phosphate = alpha-D-ribose 1-phosphate + guanine.
Identifier: GO:0047975
Parent terms: is a purine-nucleoside phosphorylase activity
